Relations of Homo sapiens TTK in curated interaction databases, through Pathway Commons

TTK interacts with ACTC1 (BioGRID) [PMID 30890647]; ANAPC2 (BioGRID) [PMID 34079125]; ANKRD36B (BioGRID) [PMID 33961781]; APEX1 (BioGRID) [PMID 28986522]; APLNR (IntAct/BioGRID) [PMID 28514442, 33961781]; APP (BioGRID) [PMID 21832049]; ATG16L1 (BioGRID) [PMID 37689310]; AURKB (BioGRID) [PMID 26186194]; AVPR2 (BioGRID) [PMID 33961781]; AZU1 (HPRD) [PMID 15304323]; C5AR2 (IntAct/BioGRID) [PMID 28514442, 33961781]; CANX (BioGRID) [PMID 35271311]; CCNF (BioGRID) [PMID 36114006]; CDC16 (BioGRID) [PMID 12686615]; CDC20 (BioGRID) [PMID 20729194]; CDC27 (BioGRID) [PMID 12686615, 20729194, 22045814]; CDCA8 (IntAct/BioGRID) [PMID 18243099]; CDH1 (BioGRID) [PMID 25468996]; CDK2 (BioGRID) [PMID 9311822]; CENPJ (IntAct/BioGRID) [PMID 24613305, 26638075]; CEP120 (IntAct/BioGRID) [PMID 26638075]; CEP128 (IntAct/BioGRID) [PMID 26638075]; CEP135 (IntAct/BioGRID) [PMID 26638075, 34079125]; CEP152 (IntAct/BioGRID) [PMID 26638075]; CEP162 (IntAct/BioGRID) [PMID 26638075].
TTK interacts with CEP170 (IntAct/BioGRID) [PMID 26638075]; CEP44 (IntAct/BioGRID) [PMID 26638075]; CEP63 (IntAct/BioGRID) [PMID 26638075]; CEP89 (IntAct/BioGRID) [PMID 26638075]; CFTR (IntAct) [PMID 36012204]; CHODL (BioGRID) [PMID 33961781]; CHRM4 (IntAct/BioGRID) [PMID 28514442, 33961781]; CLEC16A (BioGRID) [PMID 36538041]; CLTA (BioGRID) [PMID 34079125]; CMTM8 (BioGRID) [PMID 33961781]; CNOT9 (BioGRID) [PMID 29395067]; CNTRL (IntAct/BioGRID) [PMID 26638075]; CNTROB (IntAct/BioGRID) [PMID 26638075]; COP1 (BioGRID) [PMID 37689310]; CUL3 (BioGRID) [PMID 35563538]; CXCR4 (BioGRID) [PMID 33961781]; DCTN1 (IntAct/BioGRID) [PMID 26638075]; DNAJC5 (BioGRID) [PMID 33957083]; DVL2 (BioGRID) [PMID 36398662]; DYRK1A (BioGRID) [PMID 31024071]; EGLN3 (BioGRID) [PMID 26972000]; ENTR1 (BioGRID) [PMID 29395067]; ERI3 (BioGRID) [PMID 22939629]; ESPL1 (IntAct/BioGRID) [PMID 26496610]; ESR1 (BioGRID) [PMID 26487511].
TTK interacts with ESR2 (BioGRID) [PMID 29509190]; FAM174A (IntAct/BioGRID) [PMID 28514442, 33961781]; FGFR1 (IntAct/BioGRID) [PMID 35384245]; FPR1 (BioGRID) [PMID 33961781]; FXR1 (BioGRID) [PMID 29395067]; FZR1 (BioGRID) [PMID 20729194, 33306668]; GBF1 (BioGRID) [PMID 31519766]; GEMIN5 (IntAct/BioGRID) [PMID 26496610]; GLMP (IntAct/BioGRID) [PMID 28514442, 33961781]; GPR12 (BioGRID) [PMID 33961781]; GPR17 (BioGRID) [PMID 33961781]; GPR182 (BioGRID) [PMID 33961781]; GRPR (IntAct/BioGRID) [PMID 28514442, 33961781]; HDLBP (BioGRID) [PMID 22939629]; HERC5 (IntAct/BioGRID) [PMID 26496610]; HSP90AA1 (BioGRID) [PMID 26804907]; HSPH1 (BioGRID) [PMID 36736316]; IBTK (IntAct/BioGRID) [PMID 26496610]; IL13RA2 (IntAct/BioGRID) [PMID 28514442, 33961781]; IMPDH2 (BioGRID) [PMID 34079125]; KIAA0753 (IntAct/BioGRID) [PMID 26638075]; KIF14 (BioGRID) [PMID 31586073]; KIF2A (IntAct/BioGRID) [PMID 26496610]; KNL1 (IntAct/DIP/BioGRID) [PMID 22660415]; KRAS (BioGRID) [PMID 34079125].
TTK interacts with LAMP2 (IntAct/BioGRID) [PMID 28514442]; LAMTOR1 (BioGRID) [PMID 34079125]; LPAR4 (IntAct/BioGRID) [PMID 28514442, 33961781]; LRRC25 (BioGRID) [PMID 33961781]; LRRK2 (IntAct) [PMID 24947832]; MAPK6 (IntAct/BioGRID) [PMID 21900206]; MAS1 (IntAct/BioGRID) [PMID 28514442, 33961781]; MEX3B (BioGRID) [PMID 29395067]; MIB1 (BioGRID) [PMID 31462741]; MOV10 (BioGRID) [PMID 29395067]; MRPL53 (BioGRID) [PMID 36736316]; MTA2 (BioGRID) [PMID 36736316]; MTSS2 (BioGRID) [PMID 33961781]; NAA50 (IntAct/BioGRID) [PMID 26496610]; NDC80 (IntAct/DIP/BioGRID) [PMID 26068854, 34079125]; NIN (IntAct/BioGRID) [PMID 26638075, 28718761]; NINL (IntAct/BioGRID) [PMID 26638075, 28718761]; NPTN (BioGRID) [PMID 33961781]; NPY2R (IntAct/BioGRID) [PMID 28514442, 33961781]; NR2C2 (BioGRID) [PMID 30463901]; NTRK1 (BioGRID) [PMID 25921289]; NUF2 (IntAct/DIP) [PMID 26068854]; NXF1 (BioGRID) [PMID 22658674]; OCIAD1 (BioGRID) [PMID 32877691]; ODF2 (IntAct/BioGRID) [PMID 26638075].
TTK interacts with OPRL1 (BioGRID) [PMID 33961781]; P2RY10 (BioGRID) [PMID 33961781]; PCM1 (IntAct/BioGRID) [PMID 26638075, 34079125]; PLEKHA4 (BioGRID) [PMID 31091453]; PLK4 (BioGRID) [PMID 24613305]; PLPPR1 (BioGRID) [PMID 26186194]; POC1A (IntAct/BioGRID) [PMID 26638075]; POLR2A (BioGRID) [PMID 9311822]; PRB3 (IntAct/BioGRID) [PMID 32707033]; PRKN (BioGRID) [PMID 35509820]; PTH2R (BioGRID) [PMID 33961781]; RAD52 (BioGRID) [PMID 29078282]; RCBTB2 (BioGRID) [PMID 35271311]; RECQL4 (BioGRID) [PMID 29229926]; RET (BioGRID) [PMID 26638075, 34079125]; RHOB (BioGRID) [PMID 34079125]; RHOT2 (BioGRID) [PMID 32877691]; RIPK4 (BioGRID) [PMID 26972000]; RMDN3 (BioGRID) [PMID 32877691]; RNF43 (BioGRID) [PMID 34702444]; RPGRIP1L (IntAct/BioGRID) [PMID 26638075]; RPL7A (IntAct/BioGRID) [PMID 26496610]; RPS6KA1 (IntAct/BioGRID) [PMID 21900206]; RRP1B (IntAct) [PMID 20926688]; S100A2 (BioGRID) [PMID 33961781].
TTK interacts with SHMT2 (BioGRID) [PMID 22658674]; SLC16A11 (IntAct) [PMID 28666119]; SLC18A1 (IntAct/BioGRID) [PMID 28514442, 33961781]; SLC18A2 (BioGRID) [PMID 33961781]; SLC22A4 (BioGRID) [PMID 33961781]; SLC2A12 (IntAct/BioGRID) [PMID 28514442, 33961781]; SLC39A9 (IntAct/BioGRID) [PMID 28514442, 33961781]; SNW1 (IntAct/BioGRID) [PMID 20467437]; SPC24 (IntAct/DIP) [PMID 26068854]; SPC25 (IntAct/DIP) [PMID 26068854]; SQSTM1 (BioGRID) [PMID 34079125]; SSX2IP (IntAct/BioGRID) [PMID 26638075]; STAU1 (BioGRID) [PMID 36232890]; STX4 (BioGRID) [PMID 34079125]; SYNE3 (BioGRID) [PMID 34079125]; TACC2 (IntAct/BioGRID) [PMID 15304323]; TAX1BP1 (BioGRID) [PMID 33545068]; TIPARP (BioGRID) [PMID 35439318]; TNRC6C (BioGRID) [PMID 29395067]; TOMM20 (IntAct/BioGRID) [PMID 29568061]; TP53 (BioGRID) [PMID 19332559]; TREM1 (BioGRID) [PMID 33961781]; TRIM36 (BioGRID) [PMID 34079125]; TUBB (IntAct/HPRD) [PMID 15304323]; TUBB1 (HPRD) [PMID 15304323].
TTK interacts with UBE4B (BioGRID) [PMID 22045814]; UBQLN2 (BioGRID) [PMID 33277362]; USP16 (BioGRID) [PMID 28380042]; USP7 (BioGRID) [PMID 36736316]; USP9X (BioGRID) [PMID 29721084]; UTRN (IntAct/BioGRID) [PMID 26496610]; VASP (BioGRID) [PMID 34079125]; VCL (BioGRID) [PMID 34079125]; VCP (BioGRID) [PMID 23383273]; VIM (BioGRID) [PMID 34079125]; VPS33B (BioGRID) [PMID 29778605]; VPS8 (BioGRID) [PMID 35271311]; WDR5 (BioGRID) [PMID 22939629]; XIRP2 (BioGRID) [PMID 33961781]; YWHAG (IntAct/BioGRID) [PMID 36931259]; YWHAH (IntAct/BioGRID) [PMID 36931259]; ZFP36L2 (BioGRID) [PMID 29449217].